Norovirus Hu/GII.4/NIHIC13/2011/USA capsid protein VP1 (gene: VP1)
Homo sapiens, Enrichr library Virus-Host PPI P-HIPSTer 2020

Set type: human proteins that interact, or are predicted to interact, with a virus or viral protein
Resource: http://phipster.org/

Genes (55):
RELA, UBD, BRCA1, YWHAB, ENO1, UBC, YWHAQ, FLNA, STAT1, YWHAE, EP300, LILRB2, TARS1, NPM1, YWHAH, THBS1, KIR3DS1, MSN, ERBB2, YWHAZ, SRC, TERF2, APP, PFAS, GRB2,
IGSF8, BAG3, CDK2, CD8A, ERBB3, PIK3R1, SFN, NFKB1, EGFR, HLA-A, STAT3, SQSTM1, VCAM1, LILRB1, EZR, LGALS1, AP2A1, SUMO1, SUMO2, FN1, B2M, PSMB6, ITGA4, ARHGEF4, GRK2,
TERF1, CTNNB1, YWHAG, TRIM21, ATM
